Organism: Homo sapiens
Source: Harmonizome dataset GO Cellular Component Annotations 2015
Set type: cellular component

Genes (41):
ABCB10, ABCB6, ARMCX3, BAK1, BID, BNIP3, COA1, COA3, COX18, CPT1A, DHODH, DMPK, ETFDH, FIS1, FUNDC1, FUNDC2, GDAP1, L2HGDH, MCU, MCUB, MCUR1, MFF, MFN2, MGARP, MICU1,
MUL1, OXA1L, PINK1, PPOX, PTPMT1, RHOT1, RHOT2, SLC8B1, SMDT1, SYNJ2BP, TIMM17A, TIMM17B, TIMM23, TMEM11, TMEM70, TOMM40

Gene list: intrinsic component of mitochondrial membrane
The component of the mitochondrial membrane consisting of the gene products that have some covalently attached part (e.g. peptide sequence or GPI anchor) which spans or is embedded in one or both leaflets of the membrane. (Gene Ontology, GO_0098573)
Link: http://amigo.geneontology.org/amigo/term/GO:0098573
